Gene list: nuclear lamina (GO:0005652)
Species: Drosophila melanogaster
Database: FlyEnrichr library GO Cellular Component 2018
Set type: genes annotated to a Gene Ontology cellular component

Genes (11):
Dis3 fs(1)Ya Lam LamC Mgtor Rrp4 Rrp42 Rrp6 Ski6 Su(var)2-10 Topors
